Enlarged cisterna magna
Homo sapiens, Human Phenotype Ontology gene annotations

Increase in size of the cisterna magna, one of three principal openings in the subarachnoid space between the arachnoid and pia mater, located between the cerebellum and the dorsal surface of the medulla oblongata.

Identifier: HP:0002280
Synonyms: Large cisterna magna
Parent terms: is a Enlarged posterior fossa

Genes with this phenotype in their diseases (77):
- ACADVL (acyl-CoA dehydrogenase very long chain): Very long chain acyl-CoA dehydrogenase deficiency (ORPHA:26793, very rare)
- AFF3 (ALF transcription elongation factor 3): KINSSHIP syndrome (OMIM:619297, 1/18)
- AHDC1 (AT-hook DNA binding motif containing 1): AHDC1-related intellectual disability - obstructive sleep apnea - mild dysmorphism syndrome (OMIM:615829, 3/3)
- ALDH18A1 (aldehyde dehydrogenase 18 family member A1): Autosomal dominant spastic paraplegia type 9A (ORPHA:447753, occasional)
- ALDH7A1 (aldehyde dehydrogenase 7 family member A1): Pyridoxine-dependent-developmental and epileptic encephalopathy (ORPHA:3006, occasional)
- AMOTL1 (angiomotin like 1): craniofaciocardiohepatic syndrome (OMIM:621192, 1/1)
- APC2 (APC regulator of Wnt signaling pathway 2): Sotos syndrome (ORPHA:821, occasional)
- BANF1 (barrier to autointegration nuclear assembly factor 1): Nestor-Guillermo progeria syndrome (OMIM:614008, 1/2)
- BORCS8 (BLOC-1 related complex subunit 8): neurodegeneration, infantile-onset, with optic atrophy and brain abnormalities (OMIM:620987, 5/5)
- BRF1 (BRF1 general transcription factor IIIB subunit): cerebellar-facial-dental syndrome (OMIM:616202, 5/6); Cerebellar-facial-dental syndrome (ORPHA:444072, frequent)
- CDH2 (cadherin 2): agenesis of corpus callosum, cardiac, ocular, and genital syndrome (OMIM:618929, 2/9)
- CLP1 (cleavage factor polyribonucleotide kinase subunit 1): pontocerebellar hypoplasia type 10 (OMIM:615803, 2/2)
- CNOT3 (CCR4-NOT transcription complex subunit 3): intellectual developmental disorder with speech delay, autism, and dysmorphic facies (OMIM:618672, 1/12)
- COG1 (component of oligomeric golgi complex 1): COG1-CDG (ORPHA:263508, frequent)
- CPLANE1 (ciliogenesis and planar polarity effector complex subunit 1): orofaciodigital syndrome type 6 (OMIM:277170, 1/12)
- CSF1R (colony stimulating factor 1 receptor): brain abnormalities, neurodegeneration, and dysosteosclerosis (OMIM:618476, 2/4)
- CSPP1 (centrosome and spindle pole associated protein 1): Joubert syndrome with Jeune asphyxiating thoracic dystrophy (ORPHA:397715, occasional)
- CTU2 (cytosolic thiouridylase subunit 2): microcephaly, facial dysmorphism, renal agenesis, and ambiguous genitalia syndrome (OMIM:618142, 1/3)
- DPH5 (diphthamide biosynthesis 5): neurodevelopmental disorder with short stature, prominent forehead, and feeding difficulties (OMIM:620070, 1/5)
- DYRK1A (dual specificity tyrosine phosphorylation regulated kinase 1A): DYRK1A-related intellectual disability syndrome (OMIM:614104, 1/2)
- EBF3 (EBF transcription factor 3): Distal deletion 10q syndrome (ORPHA:96148, frequent)
- EDEM3 (ER degradation enhancing alpha-mannosidase like protein 3): congenital disorder of glycosylation, type 2v (OMIM:619493, 1/12)
- EIF4A2 (eukaryotic translation initiation factor 4A2): neurodevelopmental disorder with hypotonia and speech delay, with or without seizures (OMIM:620455, 1/1)
- EXOSC8 (exosome component 8): pontocerebellar hypoplasia, type 1C (OMIM:616081, 2/8)
- FBXL4 (F-box and leucine rich repeat protein 4): mitochondrial DNA depletion syndrome 13 (OMIM:615471, 13/49)
- FBXO28 (F-box protein 28): developmental and epileptic encephalopathy 100 (OMIM:619777, 1/9)
- FDXR (ferredoxin reductase): multiple mitochondrial dysfunctions syndrome 9B (OMIM:620887, 1/1)
- FLNB (filamin B): Atelosteogenesis type I (ORPHA:1190, occasional)
- FOXC1 (forkhead box C1): anterior segment dysgenesis 3 (OMIM:601631, occasional)
- GTF3C3 (general transcription factor IIIC subunit 3): neurodevelopmental disorder with dysmorphic facies, brain anomalies, and seizures (OMIM:621201, 1/1)
- IL6ST (interleukin 6 cytokine family signal transducer): Stuve-Wiedemann syndrome 2 (OMIM:619751, 1/6)
- INPP4A (inositol polyphosphate-4-phosphatase type I A): neurodevelopmental disorder with growth impairment, quadriparesis, and poor or absent speech (OMIM:621354, 2/7)
- KATNB1 (katanin regulatory subunit B1): lissencephaly 6 with microcephaly (OMIM:616212, 2/4)
- KIAA0586 (KIAA0586): Joubert syndrome with Jeune asphyxiating thoracic dystrophy (ORPHA:397715, occasional); short-rib thoracic dysplasia 14 with polydactyly (OMIM:616546, 1/8)
- MAN2B1 (mannosidase alpha class 2B member 1): alpha-mannosidosis (OMIM:248500, 11/13)
- MAPKAPK5 (MAPK activated protein kinase 5): neurocardiofaciodigital syndrome (OMIM:619869, 1/3)
- MDGA2 (MAM domain containing glycosylphosphatidylinositol anchor 2): developmental and epileptic encephalopathy 122 (OMIM:621608, 1/7)
- NAV3 (neuron navigator 3): neurodevelopmental disorder with poor or absent speech, dysmorphic facies, and behavioral abnormalities (OMIM:621182, 1/1)
- NDUFC2 (NADH:ubiquinone oxidoreductase subunit C2): mitochondrial complex I deficiency, nuclear type 36 (OMIM:619170, 1/3)
- NEK8 (NIMA related kinase 8): renal-hepatic-pancreatic dysplasia 2 (OMIM:615415, 1/1)
- NFU1 (NFU1 iron-sulfur cluster scaffold): hereditary spastic paraplegia 93 (OMIM:620938, 9/17)
- NSD1 (nuclear receptor binding SET domain protein 1): Sotos syndrome (ORPHA:821, occasional); Sotos syndrome (OMIM:117550)
- OFD1 (OFD1 centriole and centriolar satellite protein): Joubert syndrome 10 (OMIM:300804)
- OPHN1 (oligophrenin 1): X-linked intellectual disability-cerebellar hypoplasia syndrome (ORPHA:137831, occasional); intellectual developmental disorder, X-linked, syndromic, Billuart type (OMIM:300486, 2/5)
- PACS2 (phosphofurin acidic cluster sorting protein 2): developmental and epileptic encephalopathy, 66 (OMIM:618067, 8/14)
- PI4K2A (phosphatidylinositol 4-kinase type 2 alpha): neurodevelopmental disorder with hyperkinetic movements, seizures, and structural brain abnormalities (OMIM:620732, 3/3)
- PIGU (phosphatidylinositol glycan anchor biosynthesis class U): glycosylphosphatidylinositol biosynthesis defect 21 (OMIM:618590, 1/5)
- PITX1 (paired like homeodomain 1): clubfoot (OMIM:119800, 1/3)
- PLCH1 (phospholipase C eta 1): holoprosencephaly 14 (OMIM:619895, 1/4)
- PLPBP (pyridoxal phosphate binding protein): Pyridoxine-dependent-developmental and epileptic encephalopathy (ORPHA:3006, occasional)
- PMM2 (phosphomannomutase 2): PMM2-CDG (ORPHA:79318, occasional); PMM2-congenital disorder of glycosylation (OMIM:212065, 1/3)
- PMPCA (peptidase, mitochondrial processing subunit alpha): Autosomal recessive cerebelloparenchymal disorder type 3 (ORPHA:1170, occasional)
- POGZ (pogo transposable element derived with ZNF domain): White-Sutton syndrome (ORPHA:468678, very rare)
- POLR2A (RNA polymerase II subunit A): neurodevelopmental disorder with hypotonia and variable intellectual and behavioral abnormalities (OMIM:618603, 1/16)
- POMK (protein O-mannose kinase): muscular dystrophy-dystroglycanopathy type C12 (OMIM:616094, 1/2)
- POMT1 (protein O-mannosyltransferase 1): muscular dystrophy-dystroglycanopathy (congenital with impaired intellectual development), type B, 1 (OMIM:613155)
- PPP2R5C (protein phosphatase 2 regulatory subunit B'gamma): Houge-Janssens syndrome 4 (OMIM:621185, 1/1)
- PRX (periaxin): Charcot-Marie-Tooth disease type 4F (OMIM:614895, 2/2)
- PTBP1 (polypyrimidine tract binding protein 1): STAD syndrome (OMIM:621495, 1/1)
- RAB18 (RAB18, member RAS oncogene family): Warburg micro syndrome 3 (OMIM:614222, 1/7)
- RAC1 (Rac family small GTPase 1): intellectual developmental disorder, autosomal dominant 48 (OMIM:617751, 6/12); Microcephaly-corpus callosum and cerebellar vermis hypoplasia-facial dysmorphism-intellectual disability syndrome (ORPHA:500159, occasional)
- RCC1 (regulator of chromosome condensation 1): infection-induced acute-onset axonal neuropathy (OMIM:621333, 1/1)
- RNU12 (RNA, U12 small nuclear): autosomal recessive spinocerebellar ataxia 33 (OMIM:620208, 5/5)
- RNU4-2 (RNA, U4 small nuclear 2): neurodevelopmental disorder with hypotonia, brain anomalies, distinctive facies, and absent language (OMIM:620851, 9/46)
- RNU5B-1 (RNA, U5B small nuclear 1): neurodevelopmental disorder with seizures and joint laxity (OMIM:621302, 1/1)
- RPS6KC1 (ribosomal protein S6 kinase C1): neurodevelopmental disorder with spasticity, thin corpus callosum, and decreased brain white matter (OMIM:621460, 1/6)
- SH2B1 (SH2B adaptor protein 1): Proximal 16p11.2 microdeletion syndrome (ORPHA:261197, occasional)
- SH3PXD2B (SH3 and PX domains 2B): Frank-Ter Haar syndrome (OMIM:249420, 1/1)
- SLC31A1 (solute carrier family 31 member 1): neurodegeneration and seizures due to copper transport defect (OMIM:620306, 1/1)
- SLC35A2 (solute carrier family 35 member A2): SLC35A2-congenital disorder of glycosylation (OMIM:300896, 1/4)
- SLC5A6 (solute carrier family 5 member 6): neurodegeneration, infantile-onset, biotin-responsive (OMIM:618973, 1/2)
- SRPK3 (SRSF protein kinase 3): intellectual developmental disorder, X-linked 114 (OMIM:301134, 1/5)
- SUFU (SUFU negative regulator of hedgehog signaling): Joubert syndrome 32 (OMIM:617757, 1/2)
- TBCK (TBC1 domain containing kinase): hypotonia, infantile, with psychomotor retardation and characteristic facies 3 (OMIM:616900, 1/1)
- TIMMDC1 (translocase of inner mitochondrial membrane domain containing 1): mitochondrial complex I deficiency, nuclear type 31 (OMIM:618251, 1/3)
- VPS51 (VPS51 subunit of GARP complex): pontocerebellar hypoplasia, type 13 (OMIM:618606, 1/2)
- VRK1 (VRK serine/threonine kinase 1): pontocerebellar hypoplasia type 1A (OMIM:607596, 2/2)

Genes in whose patients this phenotype was looked for and not seen (1):
- ZFX (zinc finger protein X-linked): intellectual developmental disorder, X-linked, syndromic 37 (OMIM:301118, 0/13)
